Organism: Homo sapiens
Source: ChEA3, GTEx co-expression library
Content: the 300 genes whose expression follows the factor's most closely across GTEx samples

Co-expressed genes (300):
ZNF134, FBXO28, GTF3C4, PALB2, ZNF16, ZNF543, AFG2B, INKA1, ABRAXAS2, SLC61A1, RPUSD2, KLHL18, AP4E1, MED6, ZW10, ZBTB24, SMG8, IPPK, ZNF770, SMU1, ZSCAN22, ZFP64, CDCA4, ZNF530, ZNF398,
UQCC4, RALBP1, DHX8, ZNF256, IDE, MGME1, YTHDF2, DDX28, EXOSC7, TGS1, CENPP, CDC23, UTP15, MFAP1, ZNF584, PMS2, RAMAC, PRCC, CHD8, MED1, HPS6, INTS5, ZNF773, ZSCAN25, ZNF324B,
CDYL, SERPINB8, PARG, MRM2, BICD2, ZNF750, KTN1-AS1, TLCD3A, ETV3, ZNF749, ZBTB6, ZNF317, DUSP11, ATP7A, ADGRF2P, PROKR1, ZNF526, GAR1, PARS2, EIF1AD, ABT1, TMEM203, ZNF79, NLRP10, DEGS1,
SDR9C7, RDH12, ZNF408, ZNF623, TRIM35, WAPL, KLC3, TINCR, CSTF1, ACER1, IL36R, FKBPL, TP53RK, THEM5, FOXN1, AMMECR1, ZNF287, RRM1, KCNK7, SF3B3, SACK1C, POLE3, SERPINB5, KBTBD4, PIGC,
ACAD9, KRT80, NUFIP1, POLR3B, ZNF786, METTL8, SNW1, HS3ST6, SERPINA12, AIRIM, ADGRF4, GJB3, TUFT1, XG, NOL11, ANKRD35, ZDHHC5, TGM5, DSG1, AASDH, AHNAK2, ACVR2A, RNF227, RBBP5, MOCS3,
UTP25, DMKN, HOXC13-AS, DSC3, BPIFC, IL20RB, LGALSL, TIGD5, SERPINB7, TP63, NOP14, CSNK1A1, PERP, TET3, PPP1R8, ALOXE3, LINC00640, SLC39A2, GPN1, SBSN, LY6G6C, POU2F3, PRMT5, PKP1, POF1B,
ABCA12, PGLYRP3, CTNNBIP1, RAB35, BARD1, GPATCH1, TMTC3, KRT10, CERS3, DSP, RAD23B, BNIPL, LINC02247, GJB5, SPTY2D1, TMEM45A, KLK7, LCMT2, SERBP1, PA2G4, PARD6G, NIPAL4, DSC1, EXPH5, GJB4,
CDK7, ZNF155, LGALS7, BLMH, TFAP2A, ZNF649, CAPNS2, ZNF180, WFDC5, RORA, GATA3, TIMM29, POP7, ALKBH1, ZNF57, CLEC2A, ZNF777, EPHX3, KDM4A, ZNF778, LIPM, CCDC137, KRTDAP, ZNF805, PARD3,
KRT1, ZNF45, PINX1, CENPBD1P, KLK5, NKPD1, TRIM29, EEF2K, SUFU, NHLRC1, AADACL2, TWNK, SACK1G, PCYT1A, CD1A, LEO1, WDR43, YARS2, INO80, DCTN5, IL36RN, TRMT10C, ZBTB45, CLP1, SACK1B,
PNPLA1, METTL13, CSNK2A1, RPS6KB2, CDSN, RPA1, ZNF430, ALOX12B, TMPRSS13, DYNC1LI1, TFAP2C, JUP, RFX7, CTCF, UEVLD, CYP4F22, TMEM154, TSR1, TUT7, SRP68, GNAI3, ELOVL4, IL36B, RAB38, ZNF17,
NIF3L1, NR2C2AP, ZNF561, TRMT61B, ZNF845, DR1, NVL, EFNA3, KPRP, NFX1, LDAF1, COL17A1, PLIN3, GPR157, NECTIN4, GALNT1, ZNF383, KPLCE, PSME3, EXOC4, TNPO3, RTCB, TRMT44, PUSL1, SHQ1,
DEGS2, TOX4, DLX5, GRWD1, FANCE, GPATCH3, METTL2A, LINC01805, MRPL9, PXMP4, TP53, ADPRS, PLA2G4E, CASP14, SDR42E1, EFNA4, EIF2S1, BLOC1S3, TENT5B, LIPK, RARG, ORC5, CBLL1, PLA2G4F, GPR87

Transcription factor: ZNF416 (zinc finger protein 416)
